# regulation of thyroid hormone generation

Organism: Danio rerio
Source: Gene Ontology annotations
Aspect: biological process
Evidence codes: IMP mutant phenotype

Any process that modulates the frequency, rate or extent of thyroid hormone generation.

Genes annotated directly (1):
- slc16a2 (solute carrier family 16 member 2): acts upstream of or within, IMP PMID:34440752

Identifier: GO:2000609
Parent terms: is a regulation of hormone metabolic process
Regulates: regulates thyroid hormone generation
